GO term: response to stress
Species: Xenopus laevis
Database: Gene Ontology annotations
Description: Any process that results in a change in state or activity of a cell or an organism (in terms of movement, secretion, enzyme production, gene expression, etc.) as a result of a disturbance in organismal or cellular homeostasis, usually, but not necessarily, exogenous (e.g. temperature, humidity, ionizing radiation).
Identifier: GO:0006950
Parent terms: is a response to stimulus
Child terms with annotated genes: response to hypoxia (7); defense response (103); response to osmotic stress (1); response to oxidative stress (44); response to sterol depletion (4); response to heat (12); response to cold (4); response to wounding (63); negative regulation of translational initiation in response to stress (1); cellular response to stress (367); multicellular organismal response to stress (1); response to topologically incorrect protein (21); response to starvation (25); response to hyperoxia (1)
Aspect: biological process
Further genes annotated only to more specific terms: 575
Evidence codes: IEA electronic annotation

Genes annotated directly: acts upstream of or within, IEA (32):
nfat5.S cul3.L dnaja3.L map2k7.L wipi2.L mlh1.S hyou1.S ubxn6.S rasa3.S hdac6.L tmeff2.L wipi1.S f7.S dnaja3.S tmeff2.S hyou1.L wipi1.L eif2ak1.L cul3.S tigar.S bcl2l1.S yars1.L ubxn6.L ikbke.S nfat5.L
map2k7.S tmeff1.S rasa3.L mutyh.L map1lc3c.L yars1.S ifn3.S
